Compounds and their targets, DrugCentral
Organism: Bos taurus

candesartan cilexetil: Type-1 angiotensin II receptor (AGTR1; pIC50 6.96; gpcr)
capsaicin: NADH-ubiquinone oxidoreductase chain 1  (MT-ND1; pIC50 4.28; unclassified)
carbaryl: Acetylcholinesterase (ACHE; pIC50 5.21; enzyme)
celecoxib: Carbonic anhydrase 4 (CA4; pKi 6.54; enzyme)
celecoxib: Progesterone receptor (PGR; pKi 5.627; transcription factor)
celecoxib: Prostaglandin G/H synthase 1 (PTGS1; pIC50 5.11; enzyme)
celecoxib: Prostaglandin G/H synthase 2 (PTGS2; pIC50 7.24; enzyme)
chlordiazepoxide: GABA-A receptor; anion channel (GABRA1|GABRB1|GABRA2|GABRA3|GABRA4|GABRG2; pIC50 6.1; ion channel)
chlormadinone: Progesterone receptor (PGR; pKi 9.163; transcription factor)
chloroquine: Dihydrofolate reductase (DHFR; pIC50 7.52; enzyme)
chlorpromazine: Calmodulin (CALM; pIC50 5.6; cytosolic other)
chlorpromazine: D(2) dopamine receptor (DRD2; pIC50 7.1; gpcr)
chlorpromazine: Dopamine receptor (DRD2|DRD1; pIC50 7.6; gpcr)
choline theophyllinate: Adenosine receptor A1 (ADORA1; pKi 5.42; gpcr)
choline theophyllinate: Heart phosphodiesterase (PDE3B|PDE1A|PDE1B; pIC50 4.04; enzyme)
choline theophyllinate: Uncharacterized protein (PDE3B; pKi 4.11; enzyme)
cianidanol: Prostaglandin G/H synthase 1 (PTGS1; pIC50 4.1; enzyme)
cisapride: 5-hydroxytryptamine receptor 2A (HTR2A; pKi 8.14; gpcr)
clebopride: D(1A) dopamine receptor (DRD1; pKi 5.22; gpcr)
clenbuterol: Beta-2 adrenergic receptor (ADRB2; pKd 7.44; gpcr)
clobetasol propionate: Progesterone receptor (PGR; pKi 8.818; transcription factor)
clonazepam: GABA-A receptor; anion channel (GABRA1|GABRB1|GABRA2|GABRA3|GABRA4|GABRG2; pKi 9.07; ion channel)
clonidine: Alpha-1A adrenergic receptor (ADRA1A; pEC50 7.05; gpcr)
clonidine: Alpha-2A adrenergic receptor (ADRA2A; pIC50 8.7; gpcr)
clorotepine: Alpha-1A adrenergic receptor (ADRA1A; pKi 9.18; gpcr)
clotrimazole: Alpha-chymotrypsin (P00766; pIC50 4.07; enzyme)
clotrimazole: Progesterone receptor (PGR; pKi 5.942; transcription factor)
clozapine: 5-hydroxytryptamine receptor 2A (HTR2A; pIC50 8.52; gpcr)
clozapine: Alpha-1A adrenergic receptor (ADRA1A; pIC50 6.8; gpcr)
clozapine: Calmodulin (CALM; pKd 4.21; cytosolic other)
clozapine: D(1A) dopamine receptor (DRD1; pKi 6.38; gpcr)
clozapine: D(2) dopamine receptor (DRD2; pKi 6.16; gpcr)
clozapine: Dopamine receptor (DRD2|DRD1; pIC50 6.74; gpcr)
cocaine: Dopamine transporter (SLC6A3; pIC50 7.19; transporter)
colchicine: Tubulin (TUBB2B; pIC50 6.1; structural)
colchicine: Tubulin beta-2B chain (TUBB2B; pKi 6.11; structural)
colchicine: Tubulin polymerization-promoting protein (TPPP; pEC50 6.12; unclassified)
colforsin daropate: Adenylate cyclase type 1 (ADCY1; pKd 7.54; enzyme)
cyproterone acetate: Progesterone receptor (PGR; pKi 8.315; transcription factor)
danazol: Progesterone receptor (PGR; pKi 7.469; transcription factor)
